Organism: Xenopus laevis
Source: Alliance of Genome Resources disease annotations
Evidence codes: IEA electronic annotation

Associated genes (2):
- sgcb.L (sarcoglycan beta L homeolog): implicated via orthology, IEA based on SGCB (Hsa)
- sgcb.S (sarcoglycan beta S homeolog): implicated via orthology, IEA based on SGCB (Hsa)

Disease: autosomal recessive limb-girdle muscular dystrophy type 2E
An autosomal recessive limb-girdle muscular dystrophy that has material basis in homozygous or compound heterozygous mutation in the gene encoding beta-sarcoglycan (SGCB) on chromosome 4q12.
Identifier: DOID:0110279
Synonyms: autosomal recessive limb-girdle muscular dystrophy 4; beta-sarcoglycan limb-girdle muscular dystrophy; beta-sarcoglycanopathy; LGMD2E; LGMDR4; limb-girdle muscular dystrophy due to beta-sarcoglycan deficiency
Parent terms: is a autosomal recessive limb-girdle muscular dystrophy
